Nontuberculous Mycobacterium Infections
Rattus norvegicus, Rat Genome Database disease ontology annotations

Infections with nontuberculous mycobacteria (atypical mycobacteria): M. kansasii, M. marinum, M. scrofulaceum, M. flavescens, M. gordonae, M. obuense, M. gilvum, M. duvali, M. szulgai, M. intracellulare (see MYCOBACTERIUM AVIUM COMPLEX;), M. xenopi (littorale), M. ulcerans, M. buruli, M. terrae, M. fortuitum (minetti, giae), M. chelonae.

Identifier: DOID:9004729
Synonyms: Atypical Mycobacterial Infection, Disseminated; Atypical Mycobacterial Infection, Familial Disseminated; Atypical Mycobacteriosis, Familial Disseminated; Atypical Mycobacterium Infection; Atypical Mycobacterium Infections; disseminated atypical mycobacterial infection
Parent terms: is a Mycobacterium Infections
Child terms with annotated genes: Buruli ulcer disease (1); immunodeficiency 117 (1); immunodeficiency 38 (1); immunodeficiency 27A (4); immunodeficiency 34 (1); immunodeficiency 33 (1); immunodeficiency 69 (1); Mycobacterium avium complex disease (7)
Evidence codes: ISO sequence orthology

Genes annotated directly (6):
- Il1r1 (interleukin 1 receptor type 1): ISO PMID:16797208
- Stat1 (signal transducer and activator of transcription 1): susceptibility, ISO PMID:11452125
- Il18 (interleukin 18): ISO PMID:21045270
- Ifngr1 (interferon gamma receptor 1): ISO from CTD; ISO from ClinVar PMID:10192386 | susceptibility, ISO PMID:8960473
- Cftr (CF transmembrane conductance regulator): ISO PMID:18703788; ISO PMID:19858235 | susceptibility, ISO PMID:23514810
- Il12b (interleukin 12B): susceptibility, ISO PMID:9854038

Further genes annotated to more specific terms (16):
- Adipoq (adiponectin, C1Q and collagen domain containing)
- Card11 (caspase recruitment domain family, member 11)
- Cybb (cytochrome b-245 beta chain)
- Gc (vitamin D binding protein)
- Ifng (interferon gamma)
- Ifngr2 (interferon gamma receptor 2)
- Ikbkg (inhibitor of nuclear factor kappa B kinase regulatory subunit gamma)
- Il12rb1 (interleukin 12 receptor subunit beta 1)
- Il17a (interleukin 17A)
- Irf1 (interferon regulatory factor 1)
- Isg15 (ISG15 ubiquitin-like modifier)
- Mill1 (MHC I like leukocyte 1)
- RT1-Db1 (RT1 class II, locus Db1)
- Slc11a1 (solute carrier family 11 member 1)
- Tnf (tumor necrosis factor)
- Vdr (vitamin D receptor)
